Phenotype: increased right ventricle peak pressure
Species: Mus musculus
Database: Mouse Genome Informatics, Mammalian Phenotype annotations of single-gene genotypes
Description: increase in the difference between right ventricular systolic and diastolic pressures
Identifier: MP:0008776
Synonyms: increased right ventricular peak pressure; increased RVPP; right ventricular pulse pressure
Parent terms: is a abnormal heart right ventricle pressure

Genes whose perturbation gives this phenotype (1):
- Nppa (natriuretic peptide type A): Nppa<tm1Unc>/Nppa<tm1Unc> PMID:10330043
